Organism: Candida albicans SC5314
Source: Gene Ontology annotations
Aspect: molecular function
Evidence codes: IBA biological aspect of ancestor

Genes annotated directly (1):
- TRM9: enables, IBA

GO term: tRNA (5-carboxymethyluridine(34)-5-O)-methyltransferase activity
Catalysis of the reaction: 5-(carboxymethyl)uridine34 in tRNA + S-adenosyl-L-methionine = 5-(2-methoxy-2-oxoethyl)uridine34 in tRNA + S-adenosyl-L-homocysteine. The methylation occurs on the modified base.
Identifier: GO:0106335
Parent terms: is a tRNA (uridine) methyltransferase activity
